Organism: Mus musculus
Source: Rat Genome Database disease ontology annotations
Evidence codes: IMP mutant phenotype; ISO sequence orthology

Genes annotated directly (15):
- Ap3d1 (adaptor-related protein complex 3, delta 1 subunit): ISO from ClinVar PMID:25741868
- Bloc1s3 (biogenesis of lysosomal organelles complex-1, subunit 3): ISO from ClinVar PMID:25741868
- Frmd7 (FERM domain containing 7): ISO from ClinVar PMID:25741868
- Gpr143 (G protein-coupled receptor 143): ISO from ClinVar
- Hps4 (HPS4, biogenesis of lysosomal organelles complex 3 subunit 2): ISO from ClinVar PMID:12664304
- Hps6 (HPS6, biogenesis of lysosomal organelles complex 2 subunit 3): ISO from ClinVar PMID:25741868
- Lyst (lysosomal trafficking regulator): ISO from ClinVar PMID:24112114
- Mitf (melanogenesis associated transcription factor): ISO from ClinVar PMID:25741868
- Nrl (neural retina leucine zipper gene): ISO from ClinVar PMID:25741868
- Oca2: ISO from ClinVar PMID:10649493
- Slc24a5 (solute carrier family 24, member 5): ISO from ClinVar PMID:16199547
- Slc38a8 (solute carrier family 38, member 8): ISO from ClinVar PMID:25741868
- Slc45a2 (solute carrier family 45, member 2): ISO from ClinVar PMID:14961451
- Tyr (tyrosinase): IMP PMID:2567165; ISO from ClinVar PMID:10987646; ISO PMID:23409244 | treatment, IMP PMID:2112453
- Vps13b (vacuolar protein sorting 13B): ISO from ClinVar PMID:15141358

Further genes annotated to more specific terms (60):
Nlrc4, Bloc1s4, Wdr45, Pstpip1, Champ1, Rab27a, Rab38, Prf1, Bloc1s5, Gli3, Dct, Lrmda, Etv6, Hps5, Stxbp2, Ccl5, Lpin2, Nlrp12, Mvk, Mc1r, Snai2, Ticam1, Sh2d1a, Nlrp3, Bloc1s6,
Smchd1, Slc7a7, Cxcr4, Rabggta, Hps3, Hps1, Kxd1, Kit, Card14, Sgsh, Il36rn, Sting1, Mefv, Zdhhc15, Psmb8, Tyrp1, Tnfrsf1a, Hmgcr, Nod2, Itk, Il1rn, Cd27, Elane, Mlph, Slc7a11,
Dtnbp1, Vps33a, Ttn, Ap3b1, Unc13d, Xiap, Stx11, Mthfr, Myo5a, Cacna1f

Disease: Albinism
General term for a number of inherited defects of amino acid metabolism in which there is a deficiency or absence of pigment in the eyes, skin, or hair.
Identifier: DOID:9001386
Parent terms: is a Hereditary Eye Diseases; is a Hypopigmentation; is a Genetic Skin Diseases; is a amino acid metabolic disorder
Child terms with annotated genes: Aland Island eye disease (1); oculocutaneous albinism (60); ocular albinism 1 (14); Hermansky-Pudlak syndrome 1 (9); piebaldism (6); COLOBOMA, OSTEOPETROSIS, MICROPHTHALMIA, MACROCEPHALY, ALBINISM, AND DEAFNESS (1)
